GO term: biotin metabolic process
Species: Canis lupus familiaris
Database: Gene Ontology annotations
Description: The chemical reactions and pathways involving biotin, cis-tetrahydro-2-oxothieno(3,4-d)imidazoline-4-valeric acid; the (+) enantiomer is very widely distributed in cells and serves as a carrier in a number of enzymatic beta-carboxylation reactions.
Identifier: GO:0006768
Synonyms: biotin metabolism; vitamin B7 metabolic process; vitamin B7 metabolism; vitamin H metabolic process; vitamin H metabolism
Parent terms: is a sulfur compound metabolic process; is a monocarboxylic acid metabolic process
Aspect: biological process
Evidence codes: IEA electronic annotation

Genes annotated directly (1):
- BTD (biotinidase): involved in, IEA
